Relations of Homo sapiens STMN4 in MSigDB transcription factor motif sets, through Pathway Commons

STMN4 has its expression controlled by ATF3; CUX1; LEF1; MIF; MSX1; MYC; MYCN; NF1; PAX4; RFX1; SP1; TCF3.